regulation of mast cell degranulation
Homo sapiens, Harmonizome dataset GO Biological Process Annotations 2025

Any process that modulates the frequency, rate, or extent of mast cell degranulation. (Gene Ontology, GO_0043304)

Link: http://amigo.geneontology.org/amigo/term/GO:0043304
Set type: biological process
Association: gene-biological process associations from curated gene annotations
Measurement: association by literature curation

Genes (12):
- ADGRE2 (adhesion G protein-coupled receptor E2)
- CD300A (CD300a molecule)
- CD84 (CD84 molecule)
- FERRY3 (FERRY endosomal RAB5 effector complex subunit 3)
- FES (FES proto-oncogene, tyrosine kinase)
- FGR (FGR proto-oncogene, Src family tyrosine kinase)
- GAB2 (GRB2 associated binding protein 2)
- LGALS9 (galectin 9)
- LYN (LYN proto-oncogene, Src family tyrosine kinase)
- SPHK2 (sphingosine kinase 2)
- STXBP2 (syntaxin binding protein 2)
- UNC13D (unc-13 homolog D)
